# aldehyde dehydrogenase (NAD+) activity

Organism: Bos taurus
Source: Gene Ontology annotations
Aspect: molecular function
Evidence codes: IBA biological aspect of ancestor; IDA direct assay; IEA electronic annotation; ISS sequence or structural similarity

Catalysis of the reaction: an aldehyde + H2O + NAD+ = a carboxylate + 2 H+ + NADH.

Genes annotated directly (12):
- ALDH16A1 (aldehyde dehydrogenase 16 family member A1): enables, IBA
- ALDH1A1 (aldehyde dehydrogenase 1 family member A1): enables, IDA PMID:7786847; IEA
- ALDH1A2 (aldehyde dehydrogenase 1 family member A2): enables, IBA; IEA
- ALDH1A3 (aldehyde dehydrogenase 1 family member A3): enables, IEA; IBA
- ALDH1B1 (aldehyde dehydrogenase 1 family member B1): enables, IEA; IBA
- ALDH1L1 (aldehyde dehydrogenase 1 family member L1): enables, IBA
- ALDH2 (aldehyde dehydrogenase 2 family member): enables, IDA PMID:1449496; IEA; ISS; IBA
- ALDH3A1 (aldehyde dehydrogenase 3 family member A1): enables, IBA; IEA; ISS
- ALDH3A2 (aldehyde dehydrogenase 3 family member A2): enables, IEA
- ALDH3B1 (aldehyde dehydrogenase 3 family member B1): enables, IBA; IEA
- ALDH7A1 (aldehyde dehydrogenase 7 family member A1): enables, IEA; ISS
- ALDH9A1 (aldehyde dehydrogenase 9 family member A1): enables, IEA; ISS

Further genes annotated to more specific terms (6):
- ADH5 (alcohol dehydrogenase 5 (class III), chi polypeptide)
- AKR1B1 (aldo-keto reductase family 1, member B1 (aldose reductase))
- ALDH4A1 (aldehyde dehydrogenase 4 family member A1)
- ALDH5A1 (aldehyde dehydrogenase 5 family member A1)
- ALDH8A1 (aldehyde dehydrogenase 8 family member A1)
- DHRS4 (dehydrogenase/reductase 4)

Identifier: GO:0004029
Parent terms: is a aldehyde dehydrogenase [NAD(P)+] activity
Child terms with annotated genes: retinal dehydrogenase (NAD+) activity (8); L-glutamate gamma-semialdehyde dehydrogenase (NAD+) activity (1); succinate-semialdehyde dehydrogenase (NAD+) activity (2); betaine-aldehyde dehydrogenase (NAD+) activity (1); phenylacetaldehyde dehydrogenase (NAD+) activity (1); formaldehyde dehydrogenase (NAD+) activity (3); benzaldehyde dehydrogenase (NAD+) activity (5); aminobutyraldehyde dehydrogenase (NAD+) activity (4); aminomuconate-semialdehyde dehydrogenase (NAD+) activity (1); 4-trimethylammoniobutyraldehyde dehydrogenase (NAD+) activity (1); fatty aldehyde dehydrogenase (NAD+) activity (8); 3-deoxyglucosone dehydrogenase (NAD+) activity (1); farnesal dehydrogenase (NAD+) activity (1); acetaldehyde dehydrogenase (NAD+) activity (4)
